Esmolol Action Pathway
Rattus norvegicus, SMPDB, Enrichment Map gene sets

Identifier: SMP0000301
Note: members projected from human orthologs

Genes (39):
Abcc8 Abcc9 Adrb1 Atp1a1 Atp1a2 Atp1a3 Atp1a4 Atp1b1 Atp1b2 Atp1b3 Atp2a2 Cacna1c Cacna1g Cacna1h Cacna2d2 Cacnb1 Chrm2 Dlg1 Fxyd2 Hcn4 Kcna5 Kcnd3 Kcne1 Kcne2 Kcnh2
Kcnj11 Kcnj2 Kcnj3 Kcnj4 Kcnj5 Kcnj8 Kcnk1 Kcnq1 Prkaca Scn5a Slc8a1 Snta1 Sntb1 Tpm2
